Marbach-Schaaf neurodevelopmental syndrome
Homo sapiens, Orphanet rare diseases and associated genes

Identifier: ORPHA:692173
Parent terms: is a Rare syndromic intellectual disability without multiple congenital anomalies/dysmorphic syndrome

Associated genes (1):
- PRKAR1B (protein kinase cAMP-dependent type I regulatory subunit beta): disease-causing germline mutation(s), PMID:33833410
